TBX1 (T-box transcription factor 1)
Homo sapiens, ChEA3 tissue library, retina

Content: genes co-expressed with the factor in samples of this tissue

Co-expressed genes (300):
GCOM1, SFTPC, ESRP2, RASIP1, CGA, MAGEA6, TINCR, DUSP5P1, HOXC12, HOXA10, ZYG11A, OR52P2P, MBNL3, EN2, AC016577.1, CDCA4P4, ANXA8L1, SLC12A3, GDA, OR55B1P, RFX6, RNF223, BUD23, AC007326.1, NCK1,
CTB-159G17.4, HOXC11, SAMD13, HMGB1P21, MYO7B, RP11-141C7.5, TRPC2, CCN5, RP11-719K4.7, MAGEA11, RAB20, CSGALNACT1, CIMAP2, CYP4F27P, AC008759.1, TRIM31, RP1-300I2.2, NDE1P2, PCSK9, RPL36P16, MYO1G, H2AJ, RP5-862P8.2, AMELX, RP11-570L14.1,
SLC25A19, RPL23AP23, IMPA2, CPS1, RP11-17E4.1, RAP2CP1, PTMAP4, PTGES, PDE1A, TLX3, MAGEA9B, CRLF2, FTH1P25, RP11-736N17.9, FZD10, CLEC4C, RP11-331G2.6, MISP, ALPP, ALPI, CT83, C11orf86, ALPG, AKAP8P1, PAGE1,
PRSS21, PSCA, HOXA11, CTC-295J13.3, MAGEB2, RAD51AP1P1, HOXA13, HOXA10-HOXA9, LCK, S100P, RP1-228P16.7, RP11-12A20.6, RP1-206D15.5, MRPS35P3, RP5-979D14.1, H2AC19, HOXB7, SLC35F3, RPS24P17, PRSS29P, MAGEA3, OR2B6, H3C15, H3C14, RP11-470B22.1,
PLAC8, RP11-325E5.4, FOXN1, MAG, HS6ST2, AC131263.1, RP11-59H7.1, RP3-406C18.1, RP11-831F12.3, ART1, BST2, LDHBP1, OBSCN-AS1, RP11-599B13.9, SPINK6, PRR23A, ATP8B4, POU2AF2, UPK2, PZP, MAGEB6, SLC25A24P1, HSPE1P10, LUZP4P1, ELOVL3,
SSX13P, PASD1, LARP1P1, HARBI1, MAP1LC3P, KCNH4, RP4-609E1.2, RP11-224O19.5, RUNX3, OR1F12P, TYW2, DNAJA1P4, TPT1P12, RP4-816N1.8, AC002543.2, H3C13, EPPK1, RP11-432M8.18, CAGE1, RP11-471M2.4, RPEP3, RP11-309P22.1, LLNLR-304A6.2, SYT12, NPM1P23,
OTUD6A, CROCCP2, AC087762.1, PHACTR2P1, AC005086.1, SPIN2A, KCNK15, MMP13, NEPNP, CRIPTO3, CALHM1, RP11-777B9.1, RPL26P31, SOX18, OR2S1P, ODCP, AC009060.2, KLHL10, CTB-152G17.4, SLIRP-OT1, RP11-477J21.2, RP11-668G10.2, GGT4P, FCRL6, RP5-1092L12.2,
INGX, RP1-190J20.2, CACYBPP1, PNKDP1, TMPRSS11GP, XRCC6P4, FAM9B, AGMO, EIF3LP1, IGHV1OR15-4, RP11-361C13.1, RAET1G, OSBPL5, RP1-4G17.5, RP11-457I16.4, H4C9, CREG2, ICAM4, COX5BP3, EIF1P4, MDS2, CTD-2353N24.1, PNLIPP1, AC007899.3, AC092570.1,
RP11-339B9.1, PRR13P2, RP11-787P24.4, SCB-64M4.1, RP11-114H24.2, HMGB3P17, SDAD1P4, OR7E59P, SYNE4, KLF3P1, OR10J1, FAM90A17, MTND4P30, B3GNT6, RP11-613H2.1, HBG1, SNRPGP12, TRIM51BP, RP11-382D8.3, MAGEA9, RP11-2H8.3, APOH, FTLP6, PRR23C, ASS1P12,
SPDYC, MAP2K4P1, EVPLL, AL133244.1, RP11-293B7.1, SETP11, CTD-2319I12.9, AKAP17BP, TEX56P, MIOX, RP11-119H12.3, GPBAR1, AC008850.3, AC007238.1, ELOCP33, RP11-279O22.1, TTC24, RPL32P34, CIROZ, RP1-85D24.1, MYO5BP1, RP11-472E5.3, RP11-748H22.1, ARL5AP2, DUSP5P2,
RP1-241P17.7, RP11-548K12.12, AC074019.2, API5P2, C3orf86P, MTND6P12, RP11-762N20.1, RPS20P20, SP7, RP11-266I3.7, CHRND, RP3-393B19.1, RP11-322L17.1, CLEC1B, ATP8A2P3, THUMPD3P1, MC5R, GAPDHP15, VN1R2, RP11-149F8.4, IL2RB, AL662852.1, AL929561.1, BX248413.1, CR388407.1,
CR547123.1, CR933783.1, RP11-471G13.2, RP11-435I3.1, RIOK3P1, AC019097.7, RAET1E, CHRNA9, CFL1P3, GATA1, IGKV1OR2-2, RP11-152F13.10, RP11-1J11.1, AC023491.2, RP11-10L12.1, NPM1P11, B3GNT2P1, HNRNPA1P37, NF1P10, GAPDHP27, ASTL, ARL2BPP7, RP11-8L18.2, TSPY5P, RP11-169K19.1
